Organism: Homo sapiens
Source: Harmonizome dataset GO Cellular Component Annotations 2023
Set type: cellular component
Association: gene-cellular component associations from curated gene annotations
Measurement: association by literature curation

Genes (206):
ACADM, ADAM22, ADCY8, ADGRL1, ADGRL3, ALCAM, ALDH1A1, APP, ATCAY, ATOH7, ATP1A3, ATP2B3, ATP7A, AZIN2, BAG2, BIN1, BOC, BSN, C4A, CALB1, CALCR, CCK, CCSAP, CD200, CD2AP,
CDK5, CDK5R1, CIB1, CLDN11, CNTF, CNTN1, CNTN2, CNTN4, CNTN5, CNTN6, CNTNAP2, COBL, COMT, CPNE6, CPT1C, CTNNA2, DAB2IP, DCTN1, DHX36, DIP2B, DOCK7, DRD2, DSCAM, DSCAML1, DTNBP1,
DYRK1A, ELAVL4, EMB, EPHA4, EPHA5, EPHB2, FEZ1, FEZ2, FGF13, FMR1, FXR1, FXR2, GARS1, GHRL, GPER1, GRIK3, GRM2, GRM3, GRM7, GSK3A, GSK3B, HCN1, HCN2, HCN3, HCN4,
HDAC6, HEPACAM, HMCN2, HTT, IGF1R, IGHMBP2, IGSF9, INSR, INSRR, IQGAP1, KCNA2, KCNA3, KCNA4, KCNB1, KCNC1, KCNC2, KCNC3, KCNC4, KIF13B, KIF1A, KIF1B, KIF1C, KIRREL3, L1CAM, LDLRAP1,
LLGL1, LRP2, LRRK2, LRRTM1, MAP1A, MAP1B, MAP4, MAP6, MAP7, MAP9, MAPK8, MAPK8IP3, MAPT, MME, MTMR2, MUL1, MYO1D, MYOT, MYPN, NCDN, NEFH, NEFL, NEFM, NELL1, NELL2,
NEXN, NF1, NFASC, NFIB, NRCAM, NTRK1, NTRK2, NTRK3, OLFM1, OMP, OPRM1, PAK1, PALLD, PARK7, PCLO, PINK1, PPT1, PRKAA1, PRKAA2, PRPH, PRSS12, PTK7, PTPRO, PTPRS, RAB3A,
RAB5A, RET, RIN3, RNF6, ROBO3, ROBO4, RTN4RL2, RUFY3, SACS, SCN10A, SCN11A, SCN2A, SCN8A, SCN9A, SEMA3A, SEMA6A, SEPTIN14, SEPTIN4, SETX, SHTN1, SLC18A2, SLC1A1, SLC38A7, SLC5A7, SLC6A1,
SLC6A3, SLC8A1, SLC8A2, SLC8A3, SNCA, SPAST, SPG11, SRCIN1, SSNA1, STAT1, SYAP1, SYT1, SYT11, SYT2, SYT4, SYT5, SYT7, SYT8, TAOK2, TGFB2, TH, TMEM108, TNFRSF25, TUBB3, UHMK1,
UNC80, VIM, VSTM5, ZC3H14, ZFYVE27, ZPR1

Set: axon
The long process of a neuron that conducts nerve impulses, usually away from the cell body to the terminals and varicosities, which are sites of storage and release of neurotransmitter. (Gene Ontology, GO_0030424)
Link: http://amigo.geneontology.org/amigo/term/GO:0030424
